Organism: Sus scrofa
Source: Gene Ontology annotations
Aspect: biological process
Evidence codes: IBA biological aspect of ancestor; IDA direct assay; IEA electronic annotation; ISS sequence or structural similarity

Genes annotated directly (8):
- S100A14 (S100 calcium binding protein A14): involved in, IBA; IEA
- SLC11A1 (solute carrier family 11 member 1): acts upstream of or within, IDA PMID:10678911
- F2R (coagulation factor II thrombin receptor): involved in, ISS
- NOS2 (nitric oxide synthase 2): involved in, IBA; IEA
- HMGB2 (high mobility group box 2): involved in, ISS; IEA
- IFNAR1 (interferon alpha and beta receptor subunit 1): involved in, IEA; ISS
- NFKBIA (NFKB inhibitor alpha): involved in, ISS
- SLPI (secretory leukocyte peptidase inhibitor): involved in, ISS

Genes annotated directly: involved in, IEA (29):
NOCT, TRIM6, IL12A, RPS6KA3, CD6, MAPKAPK3, LBP, TNF, IRAK1, FER, SMAD6, SNCA, XIAP, TIRAP, IL23R, METTL1, GCH1, ADAM17, CITED1, TNFRSF11A, PELI1, NFKBIZ, SGSM2, TRIB1, MAPKAPK2,
E2F1, OTUD5, CASP1, TAB2

Genes annotated directly: involved in, IBA (4):
NOS1, NOS3, PALM3, S100A8

Further genes annotated to more specific terms (80):
- ABCA1 (ATP binding cassette subfamily A member 1)
- ACOD1 (aconitate decarboxylase 1)
- ADAM9 (ADAM metallopeptidase domain 9)
- AKAP8 (A-kinase anchoring protein 8)
- AMCF-II (alveolar macrophage-derived chemotactic factor-II)
- AXL (AXL receptor tyrosine kinase)
- BPI (bactericidal permeability increasing protein)
- CACTIN (cactin, spliceosome C complex subunit)
- CASP7 (caspase 7)
- CCL27 (C-C motif chemokine ligand 27)
- CD14 (CD14 molecule)
- CD180 (CD180 molecule)
- CHMP5 (charged multivesicular body protein 5)
- CTR9 (CTR9 homolog, Paf1/RNA polymerase II complex component)
- CX3CR1 (C-X3-C motif chemokine receptor 1)
- CXCL13 (C-X-C motif chemokine ligand 13)
- CXCL8 (C-X-C motif chemokine ligand 8)
- DAB2IP (DAB2 interacting protein)
- GFI1 (growth factor independent 1 transcriptional repressor)
- GSK3A (glycogen synthase kinase 3 alpha)
- HAVCR2 (hepatitis A virus cellular receptor 2)
- IL10 (interleukin 10)
- IL18 (interleukin 18)
- IL1A (interleukin 1 alpha)
- IL1B (interleukin 1 beta)
- IRAK2 (interleukin 1 receptor associated kinase 2)
- IRAK4 (interleukin 1 receptor associated kinase 4)
- JAK2 (Janus kinase 2)
- JUN (Jun proto-oncogene, AP-1 transcription factor subunit)
- LDOC1 (LDOC1 regulator of NFKB signaling)
- LOC100520680 (platelet factor 4)
- LOC110255300
- LOC110258578
- LY96 (lymphocyte antigen 96)
- MALT1 (MALT1 paracaspase)
- MEF2C (myocyte enhancer factor 2C)
- MIR224 (microRNA mir-224)
- MIR342 (microRNA mir-342)
- MIR431
- MMP8 (matrix metallopeptidase 8)
- NFKB1 (nuclear factor kappa B subunit 1)
- NFKBIB (NFKB inhibitor beta)
- NFKBIL1 (NFKB inhibitor like 1)
- NR1D1 (nuclear receptor subfamily 1 group D member 1)
- NR1H3 (nuclear receptor subfamily 1 group H member 3)
- NR1H4 (nuclear receptor subfamily 1 group H member 4)
- NUGGC (nuclear GTPase, germinal center associated)
- PABPN1 (poly(A) binding protein nuclear 1)
- PLAA (phospholipase A2 activating protein)
- PLCG2 (phospholipase C gamma 2)
- PLSCR3 (phospholipid scramblase 3)
- PLSCR4 (phospholipid scramblase 4)
- PPBP (pro-platelet basic protein)
- PPM1E (protein phosphatase, Mg2+/Mn2+ dependent 1E)
- PTAFR (platelet activating factor receptor)
- RARA (retinoic acid receptor alpha)
- RELA (RELA proto-oncogene, NF-kB subunit)
- RHOA (ras homolog family member A)
- SBNO2 (strawberry notch homolog 2)
- SCARB1 (scavenger receptor class B member 1)
- SELENOS (selenoprotein S)
- SERPINE1 (serpin family E member 1)
- SHPK (sedoheptulokinase)
- STAP1 (signal transducing adaptor family member 1)
- TLR1 (toll like receptor 1)
- TLR2 (toll like receptor 2)
- TLR4 (toll like receptor 4)
- TLR6 (toll like receptor 6)
- TNFAIP3 (TNF alpha induced protein 3)
- TNFRSF1A (TNF receptor superfamily member 1A)
- TNFRSF1B (TNF receptor superfamily member 1B)
- TNIP1 (TNFAIP3 interacting protein 1)
- TNIP2 (TNFAIP3 interacting protein 2)
- TNIP3 (TNFAIP3 interacting protein 3)
- TRAF6 (TNF receptor associated factor 6)
- TREM2 (triggering receptor expressed on myeloid cells 2)
- TRIM41 (tripartite motif containing 41)
- VIM (vimentin)
- WNT5A (Wnt family member 5A)
- XBP1 (X-box binding protein 1)

GO term: response to lipopolysaccharide
Any process that results in a change in state or activity of an organism (in terms of movement, secretion, enzyme production, gene expression, etc.) as a result of a lipopolysaccharide stimulus; lipopolysaccharide is a major component of the cell wall of gram-negative bacteria.
Identifier: GO:0032496
Synonyms: response to LPS
Parent terms: is a response to molecule of bacterial origin; is a response to lipid; is a response to oxygen-containing compound
Child terms with annotated genes: detection of lipopolysaccharide (3); cellular response to lipopolysaccharide (85)
